microRNA set: cellular response to interferon-gamma
Species: Mus musculus
Database: miEAA, miRPathDB GO Biological process mature

microRNAs (12):
mmu-miR-135a-5p, mmu-miR-135b-5p, mmu-miR-23a-3p, mmu-miR-23b-3p, mmu-miR-34a-5p, mmu-miR-34c-5p, mmu-miR-449a-5p, mmu-miR-449b, mmu-miR-449c-5p, mmu-miR-511-5p, mmu-miR-532-5p, mmu-miR-582-5p
